Gene set: Positive Regulation of Blood Vessel Endothelial Cell Migration (GO:0043536)
Species: Homo sapiens
Database: Enrichr library GO Biological Process 2026
Set type: genes annotated to a Gene Ontology biological process
Resource: http://www.geneontology.org/

Genes (53):
- ADAM17 (ADAM metallopeptidase domain 17)
- AKT1 (AKT serine/threonine kinase 1)
- AKT2 (AKT serine/threonine kinase 2)
- AKT3 (AKT serine/threonine kinase 3)
- AMOT (angiomotin)
- ANGPT1 (angiopoietin 1)
- ANGPT4 (angiopoietin 4)
- ANXA1 (annexin A1)
- ATP5F1A (ATP synthase F1 subunit alpha)
- ATP5F1B (ATP synthase F1 subunit beta)
- CD40 (CD40 molecule)
- CIB1 (calcium and integrin binding 1)
- ETS1 (ETS proto-oncogene 1, transcription factor)
- FGF18 (fibroblast growth factor 18)
- FGF2 (fibroblast growth factor 2)
- FGFBP1 (fibroblast growth factor binding protein 1)
- FGFR1 (fibroblast growth factor receptor 1)
- FOXC2 (forkhead box C2)
- GAB1 (GRB2 associated binding protein 1)
- GATA2 (GATA binding protein 2)
- GREM1 (gremlin 1, DAN family BMP antagonist)
- HDAC7 (histone deacetylase 7)
- HDAC9 (histone deacetylase 9)
- HIF1A (hypoxia inducible factor 1 subunit alpha)
- HMGB1 (high mobility group box 1)
- HMOX1 (heme oxygenase 1)
- HSPB1 (heat shock protein family B (small) member 1)
- JCAD (junctional cadherin 5 associated)
- KDR (kinase insert domain receptor)
- MAP2K3 (mitogen-activated protein kinase kinase 3)
- MAPK14 (mitogen-activated protein kinase 14)
- NOS3 (nitric oxide synthase 3)
- NUS1 (NUS1 dehydrodolichyl diphosphate synthase subunit)
- P2RX4 (purinergic receptor P2X 4)
- PDGFB (platelet derived growth factor subunit B)
- PDPK1 (3-phosphoinositide dependent protein kinase 1)
- PIK3C2A (phosphatidylinositol-4-phosphate 3-kinase catalytic subunit type 2 alpha)
- PLCG1 (phospholipase C gamma 1)
- PLG (plasminogen)
- PRKCA (protein kinase C alpha)
- PRKD1 (protein kinase D1)
- PRKD2 (protein kinase D2)
- PTGS2 (prostaglandin-endoperoxide synthase 2)
- RHOJ (ras homolog family member J)
- SIRT1 (sirtuin 1)
- SP1 (Sp1 transcription factor)
- SRPX2 (sushi repeat containing protein X-linked 2)
- STAT5A (signal transducer and activator of transcription 5A)
- TGFB1 (transforming growth factor beta 1)
- TGFBR3 (transforming growth factor beta receptor 3)
- THBS1 (thrombospondin 1)
- TMSB4X (thymosin beta 4 X-linked)
- VEGFA (vascular endothelial growth factor A)
